# Unclassified protein-lysine acetyltransferases (KAT-U)

Organism: Drosophila melanogaster
Source: FlyBase gene groups

Members (3):
- Elp3 (Elongator complex protein 3)
- TfIIB (Transcription factor IIB)
- eco (Establishment of cohesion)

Identifier: FBgg0001791
Parent terms: subgroup of Protein-lysine acetyltransferases (KAT)
